Organism: Homo sapiens
Source: Enrichr library PFOCR Pathways 2023
Set type: genes read from a pathway figure of a published paper
Resource: https://pfocr.wikipathways.org/

Genes (10):
TLR4 ATF5 MYD88 HIF1A TXN TXNIP PTEN NLRP3 GSDMD MLX

Set: PMC7963165 F1
Study: PMC7963165
